Organism: Arabidopsis thaliana
Source: Gene Ontology annotations
Aspect: cellular component
Evidence codes: IBA biological aspect of ancestor

Genes annotated directly (3):
- AT5G07810 (SNF2 domain-containing protein / helicase domain-containing protein / HNH endonuclease domain-containing protein): is active in, IBA
- AT3G42660 (transducin family protein / WD-40 repeat family protein): is active in, IBA
- CHR18 (chromatin remodeling factor18): is active in, IBA

Further genes annotated to more specific terms (18):
- AT1G52950 (Nucleic acid-binding, OB-fold-like protein)
- AT2G05642 (Nucleic acid-binding, OB-fold-like protein)
- AT3G02820 (zinc knuckle (CCHC-type) family protein)
- AT4G19130 (Replication factor-A protein 1-like protein)
- AT5G63960 (DNA polymerase delta subunit 1)
- ATIM (timeless family protein)
- EMB2813 (DNA primase, large subunit family)
- ICU2 (DNA-directed DNA polymerase)
- POLA2 (DNA polymerase alpha 2)
- POLA3 (DNA primase POLA3)
- POLD2 (DNA polymerase delta small subunit)
- POLD3 (DNA-directed DNA polymerase)
- RPA1A (replication protein A 1A)
- RPA2 (replicon protein A2)
- RPA32B (Replication protein A, subunit RPA32)
- RPA70B (RPA70-kDa subunit B)
- RPA70C (Replication factor-A protein 1-like protein)
- RPA70D (Replication factor-A protein 1-like protein)

GO term: nuclear replication fork
The Y-shaped region of a nuclear replicating DNA molecule, resulting from the separation of the DNA strands and in which the synthesis of new strands takes place. Also includes associated protein complexes.
Identifier: GO:0043596
Parent terms: is a replication fork; part of nuclear chromosome
Child terms with annotated genes: replication fork protection complex (2); nuclear replisome (16)
